Gene list: GOBP_RRNA_METHYLATION
Species: Homo sapiens
Database: MSigDB 2026.2.Hs, GO biological process
Description: rRNA methylation
Exact source: GO:0031167

Members (25):
BUD23, SPOUT1, NSUN5, SNU13, NOP56, FBLL1, MRM1, NOP2, DIMT1, METTL15P1, EMG1, METTL5, TRMT112, METTL15, FBL, MRM2, TFB2M, FTSJ3, NSUN4, NSUN6, FDXACB1, ZCCHC4, MRM3, NOP58, TFB1M
